microRNA set: CDIPT
Species: Homo sapiens
Database: miEAA, NPInter mature

microRNAs (20):
hsa-miR-495-3p, hsa-miR-147a, hsa-miR-644a, hsa-miR-132-3p, hsa-miR-541-3p, hsa-miR-4265, hsa-miR-608, hsa-miR-4300, hsa-miR-920, hsa-miR-214-3p, hsa-miR-654-3p, hsa-miR-1229-3p, hsa-miR-25-3p, hsa-miR-92a-2-5p, hsa-miR-331-3p, hsa-miR-212-5p, hsa-miR-939-5p, hsa-miR-761, hsa-miR-4322, hsa-miR-3138
